PPARGC1A
Homo sapiens, miEAA, miRTarBase mature

microRNAs (30):
hsa-let-7b-5p, hsa-miR-1277-5p, hsa-miR-130a-3p, hsa-miR-130b-3p, hsa-miR-190a-3p, hsa-miR-23a-3p, hsa-miR-3124-3p, hsa-miR-32-3p, hsa-miR-329-3p, hsa-miR-335-5p, hsa-miR-362-3p, hsa-miR-378a-5p, hsa-miR-3941, hsa-miR-421, hsa-miR-425-3p, hsa-miR-4311, hsa-miR-4524a-3p, hsa-miR-4524b-3p, hsa-miR-4668-5p, hsa-miR-4775, hsa-miR-4789-3p, hsa-miR-485-3p, hsa-miR-485-5p, hsa-miR-5011-5p, hsa-miR-5585-3p,
hsa-miR-603, hsa-miR-6083, hsa-miR-8064, hsa-miR-8485, hsa-miR-98-5p
